Organism: Homo sapiens
Source: Harmonizome dataset Sanger Dependency Map Cancer Cell Line Proteomics
Set type: cell line
Association: gene-cell line associations by differential expression of genes across cell lines
Measurement: protein expression by mass spectrometry

Higher abundance (96):
FAT1 DRG1 DOCK2 AGPAT5 VN1R110P IMPACT BCL2L13 PEX19 TMEM165 UBL3 NNMT NCKAP1 TFPT ADH5 STAM USP9X PDIA6 PIGK SRD5A3 TPM1 RAD18 MYH11 MZT1 LSS RPN2
ARVCF GSTK1 SCD5 MME BNIP3L OXA1L SUN1 ANKH SDF2L1 TTC7A TXNRD2 SDC4 PPP2R1B STS TMX1 PDIA4 ECH1 AHSG SLK GEMIN4 ACTA1 NAT14 TGFBI TJP1 CLPTM1L
TUSC3 UBAC2 ANKHD1 CIZ1 GALNT2 PTGIS THUMPD3 DHCR7 LOC105375028 RPGRIP1L SVIL PPP5C PLEKHA6 MYPN FLNB STT3A TMX2 OFD1 RAB2A LENG1 GYS1 EXOC1 ESYT2 PIGT FDFT1
UMPS CEBPB SLC16A1 FANCI FNDC3A ESD SLC6A16 SLC7A5 PODXL ALPP LPCAT2 JAM3 PIR GYS2 CAV2 GNAS MPDU1 ATP6V1F TPM2 CYB5R1 SFT2D2

Lower abundance (97):
AACS AHCY ARPC5L ATP6V1C1 BCCIP BLMH C1orf52 CCDC50 CIAPIN1 CNOT1 CPNE1 CSTF1 DCTN4 DENR DNAJA2 DNAJB1 DNAJC7 DTD1 ECHDC1 EEF2 EIF1 EIF3A EIF3D EIF3F EIF3I
EIF5 ETF1 FARSA FARSB FILIP1L FOSL2 GDI2 GEMIN8 GLO1 GSPT1 GSTO1 HGS IGFBPL1 ITGB5 KLC1 LYPLA2 MBD3 MDH1 MSK32 MTR MXRA8 NANS NIF3L1 NPLOC4 NUDT5
OTUB1 PARK7 PDCL3 PEBP1 PEPD PEX16 PHLDA3 PHLDB1 PPA1 PPP1R2 PPP1R7 PPP2CA PPP2R5E PRMT5 PSMA2 PSMA3 PSMD13 PTPN23 PYGB QTRT1 RNA5SP229 RNY3P2 ROCK1 SCOC SEPHS1
SH3GLB1 SKIC2 SLX9 SMNDC1 SRM TALDO1 TRIM33 TSG101 TXLNA TXN TXNDC17 UBA1 UBE2A UBLCP1 UBQLN1 UBXN1 UGT2A3 USP14 USP48 VBP1 XPO7 ZNF592

Set: NCI-H2085
cell line derived from Non-Small Cell Lung Carcinoma Tumour (Cell Model Passports, SIDM00709)
Link: https://cellmodelpassports.sanger.ac.uk/passports/SIDM00709
